Gene list: Hantavirus pulmonary syndrome
Species: Homo sapiens
Database: Enrichr library Rare Diseases AutoRIF Gene Lists
Set type: genes associated with a disease
Resource: https://amp.pharm.mssm.edu/geneshot/

Genes (106):
ABO, ACD, AIP, ALAD, ANG, APC, APOH, BAD, C7, CAD, CAPS, CASP1, CASP3, CASP8, CCR7, CD19, CD27, CD28, CD38, CD4, CD40, CD47, CD55, CD68, CD80,
CD83, CD86, CIC, COIL, COX6A1, CRP, CSF3R, DAXX, EGLN3, EHF, FAS, FST, FYN, GAL, GZMB, HLA-A, HLA-B, HLA-C, HTN3, IL10, IL15, IL15RA, IL17C, IL6, IRF3,
KY, LGALS3, LGALS3BP, LYN, MARCO, MARS1, MAVS, MFF, MIP, MSC, MTOR, MX1, NOS2, NPS, PIK3R2, PLAUR, POLE, POR, PPP1CC, PRNT, RAC1, RHEB, RHO, RHOA, ROBO1,
ROBO4, RXRA, RXRB, SARS1, SELL, SLIT2, SLPI, SPP1, SPR, SPRED1, SRC, SRI, STAT1, STAT5B, SYK, TBC1D7, TBK1, TENT5C, TF, TGFB1, THBS1, THY1, TNF, TRAF3, TRIM58,
TSC1, TSC2, TTPA, VEGFA, VEGFC, VIT
